PHso2R(WBbt:0004106)
Caenorhabditis elegans, WormEnrichr library Anatomic Associations WormBase 2018

Set type: genes associated with an anatomical structure

Genes (14):
alr-1, daf-6, hlh-29, inx-5, lin-44, lite-1, mab-31, pnc-1, ser-3, trak-1, unc-53, unc-73, wrt-5, ztf-16
